GO term: macroautophagy
Species: Candida dubliniensis CD36
Database: Gene Ontology annotations
Description: The autophagic process that proceeds via the formation of an autophagosome.
Identifier: GO:0016236
Parent terms: is a autophagy
Child terms with annotated genes: mitophagy (3); reticulophagy (2); autophagosome organization (1)
Aspect: biological process
Evidence codes: IEA electronic annotation

Genes annotated directly: acts upstream of or within, IEA (7):
ATG15, ATG9, AUT7, CD36_00810, CD36_11380, CD36_12930, CD36_28350

Further genes annotated to more specific terms (4):
ATG1, CD36_02050, CD36_45230, SNX4
